recombinase activator activity
Mus musculus, Gene Ontology annotations

Binds to and increases the activity of a recombinase.

Identifier: GO:0120230
Parent terms: is a enzyme activator activity
Aspect: molecular function
Evidence codes: IBA biological aspect of ancestor; ISO sequence orthology

Genes annotated directly (2):
- Psmc3ip (proteasome (prosome, macropain) 26S subunit, ATPase 3, interacting protein): enables, IBA
- Rad51ap1 (RAD51 associated protein 1): enables, ISO
